methionine-tRNA ligase activity
Drosophila melanogaster, Gene Ontology annotations

Catalysis of the reaction: ATP + L-methionine + tRNA(Met) = AMP + diphosphate + L-methionyl-tRNA(Met).

Identifier: GO:0004825
Synonyms: methionyl-tRNA synthetase activity
Parent terms: is a aminoacyl-tRNA ligase activity
Aspect: molecular function
Evidence codes: IBA biological aspect of ancestor; IEA electronic annotation; ISS sequence or structural similarity; TAS traceable author statement

Genes annotated directly (2):
- MetRS-m (Methionyl-tRNA synthetase, mitochondrial): enables, TAS PMID:26761199; IEA; ISS; IBA
- MetRS (Methionyl-tRNA synthetase): enables, TAS PMID:26761199; IEA; IBA; ISS PMID:9778506
